Organism: Mus musculus
Source: Alliance of Genome Resources curated wild-type expression
Aspect: anatomical structure

Genes expressed here (89):
- Agtr2 (angiotensin II receptor, type 2): (TS22, immunohistochemistry) PMID:26168040
- Ahnak (AHNAK nucleoprotein): (TS20, RNA in situ) PMID:11284963
- Ahr (aryl-hydrocarbon receptor): (TS22, RT-PCR) PMID:10048155; (TS21, RT-PCR) PMID:10048155; 1 more
- Alx4 (aristaless-like homeobox 4): (TS21, RNA in situ) PMID:16960803
- Ano1 (anoctamin 1, calcium activated chloride channel): (TS21, RNA in situ) PMID:19059364; (TS20, RNA in situ) PMID:19059364
- Anxa1 (annexin A1): (TS21, western) PMID:8719346; (TS23, northern) PMID:8719346; 5 more
- Anxa2 (annexin A2): (TS22, western) PMID:8719346; (TS20, western) PMID:8719346; 2 more
- Anxa4 (annexin A4): (TS22, western) PMID:8719346; (TS21, western) PMID:8719346; 2 more
- Anxa5 (annexin A5): (TS23, western) PMID:8719346; (TS21, western) PMID:8719346; 2 more
- Anxa6 (annexin A6): (TS21, western) PMID:8719346; (TS22, western) PMID:8719346; 2 more
- App (amyloid beta precursor protein): (TS22, immunohistochemistry) PMID:26168040
- Arl15 (ADP-ribosylation factor-like 15): (TS20, knock-in reporter) PMID:37773757
- Arnt (aryl hydrocarbon receptor nuclear translocator): (TS21, RT-PCR) PMID:10048155; (TS20, RT-PCR) PMID:10048155; 1 more
- Barx1 (BarH-like homeobox 1): (TS20, western) PMID:19653318; (TS20, RT-PCR) PMID:19653318; 6 more
- Bmp4 (bone morphogenetic protein 4): (TS22, RT-PCR) PMID:19653318; (TS21, western) PMID:19653318; 6 more
- Bmpr1a (bone morphogenetic protein receptor, type 1A): (TS22, RNA in situ) PMID:21185278; (TS21, RNA in situ) PMID:21185278
- Ca2 (carbonic anhydrase 2): (TS21, RNA in situ) PMID:41253813; (TS20, RNA in situ) PMID:41253813
- Cdh2 (cadherin 2): (TS21, RNA in situ) PMID:29524576
- Crabp1 (cellular retinoic acid binding protein I): (TS22, immunohistochemistry) PMID:26168040
- Creb1 (cAMP responsive element binding protein 1): (TS20, western) PMID:7622577; (TS21, western) PMID:7622577; 1 more
- Cxcr2 (C-X-C motif chemokine receptor 2): (TS22, immunohistochemistry) PMID:11444905
- Cyp1a1 (cytochrome P450, family 1, subfamily a, polypeptide 1): (TS22, RT-PCR) PMID:10048155; (TS20, RT-PCR) PMID:10048155; 1 more
- Dcc (DCC netrin 1 receptor): (TS21, RNA in situ) PMID:9441666
- Dennd2b (DENN domain containing 2B): (TS23, RNA in situ) PMID:19843505
- Dkk1 (dickkopf WNT signaling pathway inhibitor 1): (TS20, RNA in situ) PMID:10495270
- Dkk2 (dickkopf WNT signaling pathway inhibitor 2): (TS20, RNA in situ) PMID:10495270
- Dkk3 (dickkopf WNT signaling pathway inhibitor 3): (TS20, RNA in situ) PMID:10495270
- Dync1i2 (dynein cytoplasmic 1 intermediate chain 2): (TS21, RNA in situ) PMID:10049579
- E2f1 (E2F transcription factor 1): (TS22, western) PMID:10853823; (TS21, western) PMID:10853823; 1 more
- E2f2 (E2F transcription factor 2): (TS22, western) PMID:10853823; (TS20, western) PMID:10853823; 1 more
- E2f3 (E2F transcription factor 3): (TS21, western) PMID:10853823; (TS22, western) PMID:10853823; 1 more
- E2f4 (E2F transcription factor 4): (TS21, western) PMID:10853823; (TS20, western) PMID:10853823; 1 more
- E2f5 (E2F transcription factor 5): (TS21, western) PMID:10853823; (TS20, western) PMID:10853823; 1 more
- E2f6 (E2F transcription factor 6): (TS20, western) PMID:10853823; (TS22, western) PMID:10853823; 1 more
- Egfr (epidermal growth factor receptor): (TS23, RNA in situ) PMID:21267068
- Epha7 (Eph receptor A7): (TS21, RNA in situ) PMID:8541219
- Eps8 (EGFR pathway substrate 8): (TS20, RNA in situ) PMID:7566980
- Eya1 (EYA transcriptional coactivator and phosphatase 1): (TS22, RNA in situ) PMID:16990542
- Fbln1 (fibulin 1): (TS21, RNA in situ) PMID:8850569
- Foxd1 (forkhead box D1): (TS21, RNA in situ) PMID:41253813; (TS20, RNA in situ) PMID:41253813
- Fscn1 (fascin actin-bundling protein 1): (TS22, RNA in situ) PMID:15465486
- Gal (galanin and GMAP prepropeptide): (TS21, immunohistochemistry) PMID:19263439; (TS22, immunohistochemistry) PMID:19263439
- Gsk3a (glycogen synthase kinase 3 alpha): (TS23, knock-in reporter) PMID:23185619
- Gsk3b (glycogen synthase kinase 3 beta): (TS22, knock-in reporter) PMID:23185619
- Hoxa2 (homeobox A2): (TS23, western) PMID:19653318; (TS20, RT-PCR) PMID:19653318; 6 more
- Ibsp (integrin binding sialoprotein): (TS22, immunohistochemistry) PMID:26168040
- Jarid2 (jumonji and AT-rich interaction domain containing 2): (TS23, RNA in situ) PMID:20506229; (TS22, RNA in situ) PMID:20506229
- Mab21l1 (mab-21-like 1): (TS22, RNA in situ) PMID:10349626
- Msrb3 (methionine sulfoxide reductase B3): (TS23, RNA in situ) PMID:21267068
- Msx1 (msh homeobox 1): (TS20, RNA in situ) PMID:20845426; (TS20, western) PMID:19653318; 10 more
- Nr3c1 (nuclear receptor subfamily 3, group C, member 1): (TS21, RT-PCR) PMID:10048155; (TS22, RT-PCR) PMID:10048155; 1 more
- Pcna (proliferating cell nuclear antigen): (TS22, northern) PMID:8719346; (TS21, northern) PMID:8719346; 1 more
- Pcsk6 (proprotein convertase subtilisin/kexin type 6): (TS20, RNA in situ) PMID:9291583
- Pdgfc (platelet-derived growth factor, C polypeptide): (TS20, immunohistochemistry) PMID:11744381
- Pdgfra (platelet derived growth factor receptor, alpha polypeptide): (TS21, immunohistochemistry) PMID:9199674; (TS20, immunohistochemistry) PMID:9199674
- Pitx1 (paired-like homeodomain transcription factor 1): (TS20, western) PMID:19653318; (TS20, RT-PCR) PMID:19653318; 5 more
- Pla2g2a (phospholipase A2, group IIA (platelets, synovial fluid)): (TS21, northern) PMID:8719346; (TS23, northern) PMID:8719346; 1 more
- Prdm16 (PR domain containing 16): (TS22, RNA in situ) PMID:17467076
- Prkaca (protein kinase, cAMP dependent, catalytic, alpha): (TS21, northern) PMID:7775586; (TS22, northern) PMID:7775586; 1 more
- Prkar1a (protein kinase, cAMP dependent regulatory, type I, alpha): (TS22, northern) PMID:7775586; (TS20, northern) PMID:7775586; 1 more
- Prkar2a (protein kinase, cAMP dependent regulatory, type II alpha): (TS21, northern) PMID:7775586; (TS20, northern) PMID:7775586; 1 more
- Prkar2b (protein kinase, cAMP dependent regulatory, type II beta): (TS22, northern) PMID:7775586; (TS21, northern) PMID:7775586; 1 more
- Prss35 (serine protease 35): (TS22, RT-PCR) PMID:20511563; (TS20, RT-PCR) PMID:20511563; 1 more
- Ptgs1 (prostaglandin-endoperoxide synthase 1): (TS23, northern) PMID:8719346
- Rara (retinoic acid receptor, alpha): (TS22, northern) PMID:10100049; (TS20, northern) PMID:10100049; 1 more
- Rarb (retinoic acid receptor, beta): (TS22, northern) PMID:10100049; (TS21, northern) PMID:10100049; 1 more
- Rarg (retinoic acid receptor, gamma): (TS20, northern) PMID:10100049; (TS22, northern) PMID:10100049; 1 more
- Ror2 (receptor tyrosine kinase-like orphan receptor 2): (TS22, RNA in situ) PMID:19785987
- Runx1 (runt related transcription factor 1): (TS20, RNA in situ) PMID:7647375
- Sall3 (spalt like transcription factor 3): (TS20, RNA in situ) PMID:17586487
- Shh (sonic hedgehog signaling molecule): (TS21, RNA in situ) PMID:33898467
- Six1 (sine oculis-related homeobox 1): (TS20, RNA in situ) PMID:39320016
- Smad2 (SMAD family member 2): (TS20, northern) PMID:14502566; (TS22, western) PMID:14502566; 5 more
- Smad3 (SMAD family member 3): (TS21, northern) PMID:14502566; (TS22, western) PMID:14502566; 5 more
- Smad4 (SMAD family member 4): (TS20, northern) PMID:14502566; (TS20, western) PMID:14502566; 4 more
- Smad6 (SMAD family member 6): (TS21, western) PMID:14502566; (TS22, western) PMID:14502566; 2 more
- Smoc2 (SPARC related modular calcium binding 2): (TS22, RNA in situ) PMID:22152679
- Snai1 (snail family zinc finger 1): (TS23, RNA in situ) PMID:14697364; (TS21, RNA in situ) PMID:14697364; 1 more
- Sox9 (SRY (sex determining region Y)-box 9): (TS20, RNA in situ) PMID:39320016
- Specc1l (sperm antigen with calponin homology and coiled-coil domains 1-like): (TS21, immunohistochemistry) PMID:31943082; (TS22, immunohistochemistry) PMID:31943082; 1 more
- Sumo1 (small ubiquitin-like modifier 1): (TS21, RNA in situ) PMID:16990542; (TS22, RNA in situ) PMID:16990542
- Tango2 (transport and golgi organization 2): (TS21, RNA in situ) PMID:8268909
- Tbx22 (T-box 22): (TS21, RNA in situ) PMID:41253813; (TS21, RNA in situ) PMID:20845426; 2 more
- Tgfb3 (transforming growth factor, beta 3): (TS22, northern) PMID:7669547
- Tmem26 (transmembrane protein 26): (TS20, RNA in situ) PMID:21980401
- Tnfrsf19 (tumor necrosis factor receptor superfamily, member 19): (TS23, RNA in situ) PMID:21267068
- Wls (wntless WNT ligand secretion mediator): (TS22, RNA in situ) PMID:20549736; (TS22, immunohistochemistry) PMID:20549736
- Wtip (WT1 interacting protein): (TS22, RNA in situ) PMID:19785987
- Yap1 (yes-associated protein 1): (TS20, RNA in situ) PMID:24462371

Further genes annotated to more specific terms (38):
- Foxn1 (forkhead box N1)
- Krt6a (keratin 6A)
- Bmp2 (bone morphogenetic protein 2)
- Ceacam1 (CEA cell adhesion molecule 1)
- Trp63 (transformation related protein 63)
- Six2 (sine oculis-related homeobox 2)
- Efnb3 (ephrin B3)
- Sult2a1 (sulfotransferase family 2A, dehydroepiandrosterone (DHEA)-preferring, member 1)
- Mafb (MAF bZIP transcription factor B)
- Fgf10 (fibroblast growth factor 10)
- Wnt3 (WNT family member 3)
- Adam8 (a disintegrin and metallopeptidase domain 8)
- Efnb2 (ephrin B2)
- Flrt2 (fibronectin leucine rich transmembrane protein 2)
- Gsc (goosecoid homeobox)
- Bgn (biglycan)
- Dcn (decorin)
- Mmp13 (matrix metallopeptidase 13)
- Krt17 (keratin 17)
- Tgfb2 (transforming growth factor, beta 2)
- Amer1 (APC membrane recruitment 1)
- Arhgap29 (Rho GTPase activating protein 29)
- Parp9 (poly (ADP-ribose) polymerase family, member 9)
- Cyp26a1 (cytochrome P450, family 26, subfamily a, polypeptide 1)
- Lgr5 (leucine rich repeat containing G protein coupled receptor 5)
- Fgfr2 (fibroblast growth factor receptor 2)
- Scube3 (signal peptide, CUB domain, EGF-like 3)
- Osr2 (odd-skipped related 2)
- Tgfbr1 (transforming growth factor, beta receptor I)
- Fgf7 (fibroblast growth factor 7)
- Tgfbr2 (transforming growth factor, beta receptor II)
- Runx3 (runt related transcription factor 3)
- Tgfb1 (transforming growth factor, beta 1)
- Vsnl1 (visinin-like 1)
- Jag2 (jagged 2)
- Rgs19 (regulator of G-protein signaling 19)
- Efnb1 (ephrin B1)
- Twist1 (twist basic helix-loop-helix transcription factor 1)

Structure: primary palate
Identifier: EMAPA:17642
Parent terms: part of premaxilla
Child terms with annotated genes: primary palate epithelium (40); primary palate mesenchyme (33)
